Organism: Rattus norvegicus
Source: miEAA, miRWalk GO mature

microRNAs (1):
rno-miR-214-3p

microRNA set: GO0009331 glycerol 3 phosphate dehydrogenase complex
